Phenotype: abolished protein localization to kinetochore during meiotic metaphase I
Species: Schizosaccharomyces pombe
Database: PomBase single-locus phenotype annotations
Description: A cell phenotype in which the localization of a protein to the kinetochore of a chromosome does not occur during metaphase of the first meiotic nuclear division.
Identifier: FYPO:0007688
Synonyms: abolished protein localisation to kinetochore during meiotic metaphase I; abolished protein localization to kinetochore during meiosis I metaphase; protein localization to kinetochore abolished during meiotic metaphase I
Parent terms: is a abolished protein localization to kinetochore during meiosis I

Genes whose perturbation gives this phenotype (1):
- bub1 (protein kinase Bub1): bub1-K762M (amino_acid_mutation, Not assayed or wild type, microscopy) PMID:16360688; bub1delta (deletion, microscopy) PMID:16360688
